MP_ABNORMAL_PLATELET_ADP_LEVEL
Mus musculus, MSigDB 2026.2.Mm, Mammalian Phenotype Ontology

anomaly in the amount of the major energy source adenosine diphosphate produced by dense bodies located in platelets

Exact source: MP:0009556

Members (7):
Ap3b1, Bloc1s6, Dock7, Hps1, Hps5, Lyst, Rab27a
